Organism: Schizosaccharomyces pombe
Source: PomBase single-locus phenotype annotations

Genes whose perturbation gives this phenotype (1):
- gsa1 (glutathione synthetase large and small subunit Gsa1): gsa1-G373D (amino_acid_mutation, Not assayed or wild type, cell growth assay) PMID:10219997

Phenotype: normal cellular response to zinc ion
A cellular response phenotype observed in the vegetative growth phase of the life cycle in which the cellular response to zinc ions is normal (i.e. indistinguishable from wild type).
Identifier: FYPO:0000974
Synonyms: normal cellular response to zinc; normal cellular response to zinc ion during vegetative growth
Parent terms: is a normal cellular response to chemical stimulus during vegetative growth
